# Bilateral microphthalmos

Organism: Homo sapiens
Source: DisGeNET, all sources
Class: Congenital Abnormality

Score 0.1 to 0.3 (22):
- ERCC1 (ERCC excision repair 1, endonuclease non-catalytic subunit)
- ERCC2 (ERCC excision repair 2, TFIIH core complex helicase subunit)
- ERCC3 (ERCC excision repair 3, TFIIH core complex helicase subunit)
- GJA1 (gap junction protein alpha 1)
- GTF2E2 (general transcription factor IIE subunit 2)
- KMT2A (lysine methyltransferase 2A)
- PEX6 (peroxisomal biogenesis factor 6)
- PTCH1 (patched 1)
- SHH (sonic hedgehog signaling molecule)
- TCOF1 (treacle ribosome biogenesis factor 1)
- RNF113A (ring finger protein 113A)
- GDF3 (growth differentiation factor 3)
- FIG4 (FIG4 phosphoinositide 5-phosphatase)
- PUF60 (poly(U) binding splicing factor 60)
- RTTN (rotatin)
- VAC14 (VAC14 component of PIKFYVE complex)
- FAM111A (FAM111 trypsin like peptidase A)
- STRA6 (signaling receptor and transporter of retinol STRA6)
- FRAS1 (Fraser extracellular matrix complex subunit 1)
- MPLKIP (M-phase specific PLK1 interacting protein)
- GDF6 (growth differentiation factor 6)
- GTF2H5 (general transcription factor IIH subunit 5)

Score below 0.1, mostly text-mined (13):
- PAX6 (paired box 6)
- SOX2 (SRY-box transcription factor 2)
- BMP4 (bone morphogenetic protein 4)
- FOXE3 (forkhead box E3)
- GH1 (growth hormone 1)
- GJA3 (gap junction protein alpha 3)
- HCCS (holocytochrome c synthase)
- OTX2 (orthodenticle homeobox 2)
- PXDN (peroxidasin)
- YAP1 (Yes1 associated transcriptional regulator)
- RAX (retina and anterior neural fold homeobox)
- OLFM2 (olfactomedin 2)
- HPE8 (holoprosencephaly 8)

UMLS: C1843496
